proton-transporting ATPase activity, rotational mechanism (GO:0046961)
Drosophila melanogaster, FlyEnrichr library GO Molecular Function 2018

Set type: genes annotated to a Gene Ontology molecular function

Genes (30):
- Vha100-1 (Vacuolar H[+] ATPase 100kD subunit 1)
- ATPsynbetaL (ATP synthase, beta subunit-like)
- VhaSFD (Vacuolar H[+]-ATPase SFD subunit)
- Vha44 (Vacuolar H[+] ATPase 44kD subunit)
- Vha36-2 (Vacuolar H[+] ATPase 36kD subunit 2)
- Vha16-3 (Vacuolar H[+] ATPase 16kD subunit 3)
- Vha16-1 (Vacuolar H[+] ATPase 16kD subunit 1)
- Vha100-4 (Vacuolar H[+] ATPase 100kD subunit 4)
- Vha16-5 (Vacuolar H[+] ATPase 16kD subunit 5)
- Vha36-3 (Vacuolar H[+] ATPase 36kD subunit 3)
- Vha100-5 (Vacuolar H[+] ATPase 100kD subunit 5)
- Vha68-1 (Vacuolar H[+] ATPase 68kD subunit 1)
- Vha68-3 (Vacuolar H[+] ATPase 68kD subunit 3)
- Vha68-2 (Vacuolar H[+] ATPase 68 kDa subunit 2)
- Vha100-2 (Vacuolar H[+] ATPase 100kD subunit 2)
- VhaAC39-1 (Vacuolar H[+] ATPase AC39 subunit 1)
- ATPsynbeta (ATP synthase, beta subunit)
- Vha55 (Vacuolar H[+]-ATPase 55kD subunit)
- Vha14-1 (Vacuolar H[+] ATPase 14kD subunit 1)
- Vha16-2 (Vacuolar H[+] ATPase 16kD subunit 2)
- Vha26 (Vacuolar H[+]-ATPase 26kD subunit)
- Vha36-1 (Vacuolar H[+] ATPase 36kD subunit 1)
- Vha100-3 (Vacuolar H[+] ATPase 100kD subunit 3)
- VhaPPA1-1 (Vacuolar H[+] ATPase PPA1 subunit 1)
- VhaPPA1-2 (Vacuolar H[+] ATPase PPA1 subunit 2)
- Vha13 (Vacuolar H[+] ATPase 13kD subunit)
- VhaAC45 (Vacuolar H[+] ATPase AC45 accessory subunit)
- VhaAC39-2 (Vacuolar H[+] ATPase AC39 subunit 2)
- VhaM9
- Vha16-4 (Vacuolar H[+] ATPase 16kD subunit 4)
